Organism: Mus musculus
Source: Gene Ontology annotations
Aspect: biological process
Evidence codes: IMP mutant phenotype

Genes annotated directly (1):
- Syk (spleen tyrosine kinase): involved in, IMP PMID:9171347

Further genes annotated to more specific terms (10):
- Atp5pf (ATP synthase peripheral stalk subunit F6)
- Avpr1b (arginine vasopressin receptor 1B)
- Hrh2 (histamine receptor H2)
- Hrh3 (histamine receptor H3)
- Mif (macrophage migration inhibitory factor (glycosylation-inhibiting factor))
- Ntsr1 (neurotensin receptor 1)
- Pla2g10 (phospholipase A2, group X)
- Pla2g6 (phospholipase A2, group VI)
- Pla2r1 (phospholipase A2 receptor 1)
- Sstr4 (somatostatin receptor 4)

GO term: regulation of arachidonate secretion
Any process that modulates the rate, frequency, or extent of arachidonic acid secretion, the controlled release of arachidonic acid from a cell or a tissue.
Identifier: GO:0090237
Synonyms: regulation of arachidonic acid secretion
Parent terms: is a regulation of icosanoid secretion
Regulates: regulates arachidonate secretion
Child terms with annotated genes: positive regulation of arachidonate secretion (8); negative regulation of arachidonate secretion (2)
